Organism: Homo sapiens
Source: Harmonizome dataset CCLE Cell Line Gene Mutation Profiles
Set type: cell line
Association: gene-cell line associations by mutation of gene in cell line
Measurement: gene mutation by hybrid capture sequencing

Genes (74):
- TLK1 (tousled like kinase 1)
- KLK7 (kallikrein related peptidase 7)
- RECQL4 (RecQ like helicase 4)
- FANCM (FA complementation group M)
- MAPK8 (mitogen-activated protein kinase 8)
- PCM1 (pericentriolar material 1)
- ADAM17 (ADAM metallopeptidase domain 17)
- PDGFRA (platelet derived growth factor receptor alpha)
- EP300 (EP300 lysine acetyltransferase)
- TAF1 (TATA-box binding protein associated factor 1)
- ITPR2 (inositol 1,4,5-trisphosphate receptor type 2)
- TTBK1 (tau tubulin kinase 1)
- MTMR11 (myotubularin related protein 11)
- NPR1 (natriuretic peptide receptor 1)
- CEP43 (centrosomal protein 43)
- GRIA3 (glutamate ionotropic receptor AMPA type subunit 3)
- NUMA1 (nuclear mitotic apparatus protein 1)
- KAT6B (lysine acetyltransferase 6B)
- NR1H2 (nuclear receptor subfamily 1 group H member 2)
- SACS (sacsin molecular chaperone)
- NFATC1 (nuclear factor of activated T cells 1)
- TNRC6B (trinucleotide repeat containing adaptor 6B)
- CXCL12 (C-X-C motif chemokine ligand 12)
- ERCC2 (ERCC excision repair 2, TFIIH core complex helicase subunit)
- COQ8A (coenzyme Q8A)
- CSNK1A1L (casein kinase 1 alpha 1 like)
- DYRK1A (dual specificity tyrosine phosphorylation regulated kinase 1A)
- FOXP1 (forkhead box P1)
- TEC (tec protein tyrosine kinase)
- MAP3K14 (mitogen-activated protein kinase kinase kinase 14)
- CSMD3 (CUB and Sushi multiple domains 3)
- RPS6KL1 (ribosomal protein S6 kinase like 1)
- VEGFC (vascular endothelial growth factor C)
- JARID2 (jumonji and AT-rich interaction domain containing 2)
- MCM3AP-AS1 (MCM3AP antisense RNA 1)
- GMPS (guanosine monophosphate synthase)
- CDK11B (cyclin dependent kinase 11B)
- MAML3 (mastermind like transcriptional coactivator 3)
- EXT1 (exostosin glycosyltransferase 1)
- GUCY2C (guanylate cyclase 2C)
- CTBP2 (C-terminal binding protein 2)
- ETV1 (ETS variant transcription factor 1)
- CHD8 (chromodomain helicase DNA binding protein 8)
- CLTCL1 (clathrin heavy chain like 1)
- ILK (integrin linked kinase)
- PAX3 (paired box 3)
- MSH3 (mutS homolog 3)
- ERC1 (ELKS/RAB6-interacting/CAST family member 1)
- MAP3K1 (mitogen-activated protein kinase kinase kinase 1)
- PDK4 (pyruvate dehydrogenase kinase 4)
- DDX10 (DEAD-box helicase 10)
- RIOK2 (RIO kinase 2)
- CCNT1 (cyclin T1)
- NEK3 (NIMA related kinase 3)
- AKAP12 (A-kinase anchoring protein 12)
- AKAP9 (A-kinase anchoring protein 9)
- ACACA (acetyl-CoA carboxylase alpha)
- ROBO2 (roundabout guidance receptor 2)
- ADAM28 (ADAM metallopeptidase domain 28)
- BAP1 (BRCA1 associated deubiquitinase 1)
- RAPGEF2 (Rap guanine nucleotide exchange factor 2)
- NCAM1 (neural cell adhesion molecule 1)
- EIF4E (eukaryotic translation initiation factor 4E)
- VHL (von Hippel-Lindau tumor suppressor)
- PRKDC (protein kinase, DNA-activated, catalytic subunit)
- COL1A1 (collagen type I alpha 1 chain)
- BCR (BCR activator of RhoGEF and GTPase)
- MECOM (MDS1 and EVI1 complex locus)
- ITGB1 (integrin subunit beta 1)
- ASPH (aspartate beta-hydroxylase)
- ABCA3 (ATP binding cassette subfamily A member 3)
- ADGRG4 (adhesion G protein-coupled receptor G4)
- CREB3L2 (cAMP responsive element binding protein 3 like 2)
- RAD50 (RAD50 double strand break repair protein)

Gene list: 769P
